microRNA set: glutaminyl-peptide cyclotransferase activity (GO:0016603)
Species: Mus musculus
Database: miEAA, GO Annotations indirect mature

microRNAs (7):
mmu-miR-186-5p, mmu-miR-1971, mmu-miR-1981-5p, mmu-miR-208a-5p, mmu-miR-3097-3p, mmu-miR-362-5p, mmu-miR-717
